HuBMAP ASCT+B Annotations
Organism: Homo sapiens
Source: Harmonizome
Anatomical structure and cell type biomarker annotations from the HuBMAP ASCT+B tables

CD1D, CXCR6 (Liver_CT1_iNKT)
CD2, THEMIS (Brain_CT1_T cell)
CFAP299 (Brain_CT2_Mmb 328)
CRHBP, PITX2, SIM1 (Brain_CT2_Mmb 326)
SLC5A11 (Brain_CT2_Oligo 50)
SEMA3G (Brain_CT2_VendAC 14)
MAFA, NKX6-1, PDX1, UCHL1 (Pancreas_CT2_Beta cell)
CALR, MSLN, WT1 (Heart_CT1_mesothelial cell)
CPA3, KIT, MS4A2 (Kidney_CT1_Mast cell)
TAFA4 (Brain_CT2_Mmb 327)
CD36, NPSR1 (Brain_CT2_DLNP 88)
CD34, PECAM1 (Liver_CT1_endothelial cell)
CD27, CXCR4, IRF4, JCHAIN, SDC1, XBP1 (Spleen_CT1_Plasmablast)
COL9A1, NPSR1, SLC9C1 (Brain_CT2_DLNP 87)
CLDN5, COL4A1, IGFBP7 (Eye_CT1_Endothelial Cell)
CERCAM, MOBP, OPALIN, SLC5A11 (Brain_CT2_Oligo 45)
CD79A, DCX, HLA-DRA, JCHAIN, KRT20, MS4A1 (Kidney_CT1_B cell)
UCHL1 (Pancreas_CT2_PP cell)
CD8A, LCK, NKG7 (Heart_CT1_lymphocyte)
APBB1IP, TTR (Brain_CT2_Mgl 5)
CCL4, CCL5, CD8A, GZMA (Kidney_CT1_Cytotoxic T Cell)
DOCK8, P2RY12 (Brain_CT2_Mgl 10)
CAPS (Brain_CT2_Epen 69)
CD163, CD68, FCGR1A (Placenta_CT1_Hofbauer cell)
CNDP1, NTNG1 (Brain_CT2_COP 42)
P2RY12 (Brain_CT2_Mgl 11)
CD34, VIM (Heart_CT1_telocyte)
FCRL5, JCHAIN, MZB1 (Kidney_CT1_Plasma cell)
S100B, TRPV1, TUBB3 (Liver_CT1_neuron cell)
CD19, CD27, KRT20, MS4A1 (Spleen_CT1_Memory-Like B Cell)
